Disease: Aspiration, CTCAE
Species: Homo sapiens
Database: DisGeNET, all sources
UMLS: C1963221
Class: Finding

Score 0.1 to 0.3 (13):
GLRA1, GM2A, HEXA, LAMA2, MID1, ATXN8OS, MATR3, GPHN, SPECC1L, ADNP, LRP12, SYCE1, ATXN8
